Set: WP_VASOPRESSIN_REGULATED_WATER_REABSORPTION
Species: Homo sapiens
Database: MSigDB 2026.2.Hs, WikiPathways
Description: Vasopressin regulated water reabsorption
Exact source: WP5085

Members (44):
- DYNC1I1 (dynein cytoplasmic 1 intermediate chain 1)
- ARHGDIA (Rho GDP dissociation inhibitor alpha)
- CREB5 (cAMP responsive element binding protein 5)
- CREB3L3 (cAMP responsive element binding protein 3 like 3)
- RAB5A (RAB5A, member RAS oncogene family)
- DYNC2LI1 (dynein cytoplasmic 2 light intermediate chain 1)
- DYNC1I2 (dynein cytoplasmic 1 intermediate chain 2)
- CREB3L4 (cAMP responsive element binding protein 3 like 4)
- DCTN4 (dynactin subunit 4)
- DCTN5 (dynactin subunit 5)
- GNAS (GNAS complex locus)
- DYNC2H1 (dynein cytoplasmic 2 heavy chain 1)
- ADCY6 (adenylate cyclase 6)
- DYNLL2 (dynein light chain LC8-type 2)
- AVPR2 (arginine vasopressin receptor 2)
- ADCY3 (adenylate cyclase 3)
- CREB3L2 (cAMP responsive element binding protein 3 like 2)
- RAB11B (RAB11B, member RAS oncogene family)
- DYNLL1 (dynein light chain LC8-type 1)
- RAB5B (RAB5B, member RAS oncogene family)
- AQP2 (aquaporin 2)
- DCTN1 (dynactin subunit 1)
- VAMP2 (vesicle associated membrane protein 2)
- CREB3 (cAMP responsive element binding protein 3)
- PRKACB (protein kinase cAMP-activated catalytic subunit beta)
- RAB11A (RAB11A, member RAS oncogene family)
- AQP3 (aquaporin 3 (Gill blood group))
- CREB1 (cAMP responsive element binding protein 1)
- DYNC1H1 (dynein cytoplasmic 1 heavy chain 1)
- DCTN2 (dynactin subunit 2)
- DYNC1LI1 (dynein cytoplasmic 1 light intermediate chain 1)
- STX4 (syntaxin 4)
- PRKACG (protein kinase cAMP-activated catalytic subunit gamma)
- AQP4 (aquaporin 4)
- AVP (arginine vasopressin)
- NSF (N-ethylmaleimide sensitive factor, vesicle fusing ATPase)
- ARHGDIG (Rho GDP dissociation inhibitor gamma)
- ADCY9 (adenylate cyclase 9)
- CREB3L1 (cAMP responsive element binding protein 3 like 1)
- DYNC1LI2 (dynein cytoplasmic 1 light intermediate chain 2)
- ARHGDIB (Rho GDP dissociation inhibitor beta)
- PRKACA (protein kinase cAMP-activated catalytic subunit alpha)
- RAB5C (RAB5C, member RAS oncogene family)
- DCTN6 (dynactin subunit 6)
